# Post-capillary venules, Brain

Organism: Mus musculus
Source: singleCellBase
Tissue: Brain

Markers, PMID 30283141 (3):
Nr2f2 Flt4 Vwf

Papers: Single-cell transcriptomics of 20 Mouse organs creates a Tabula Muris
